# BAK complex

Organism: Gallus gallus
Source: Gene Ontology annotations
Aspect: cellular component
Evidence codes: IEA electronic annotation

An oligomeric protein complex consisting of BAK, a member of the Bcl-2 family of anti- and proapoptotic regulators.

Genes annotated directly (1):
- BAK1 (BCL2 antagonist/killer 1): part of, IEA

Identifier: GO:0097145
Parent terms: is a Bcl-2 family protein complex
